# MT-CO3

Organism: Homo sapiens
Source: miEAA, NPInter mature

microRNAs (4):
hsa-miR-320c hsa-miR-744-3p hsa-miR-186-3p hsa-miR-28-3p
